# Metabolic Syndrome X

Organism: Homo sapiens
Source: DisGeNET, all sources
Class: Disease or Syndrome

Score 0.3 or more (31):
- IL18 (interleukin 18)
- LEP (leptin)
- NOS3 (nitric oxide synthase 3)
- SIRT1 (sirtuin 1)
- CRP (C-reactive protein)
- HTR2C (5-hydroxytryptamine receptor 2C)
- IL6 (interleukin 6)
- LPL (lipoprotein lipase)
- PON1 (paraoxonase 1)
- CCL2 (C-C motif chemokine ligand 2)
- SHBG (sex hormone binding globulin)
- ADIPOQ (adiponectin, C1Q and collagen domain containing)
- RETN (resistin)
- INS (insulin)
- INPPL1 (inositol polyphosphate phosphatase like 1)
- LBP (lipopolysaccharide binding protein)
- NR1I2 (nuclear receptor subfamily 1 group I member 2)
- TRIB3 (tribbles pseudokinase 3)
- HMGA1 (high mobility group AT-hook 1)
- NR1I3 (nuclear receptor subfamily 1 group I member 3)
- CELA2A (chymotrypsin like elastase 2A)
- NEIL1 (nei like DNA glycosylase 1)
- AGT (angiotensinogen)
- APOA1 (apolipoprotein A1)
- APOC3 (apolipoprotein C3)
- CD36 (CD36 molecule (CD36 blood group))
- HSD11B1 (hydroxysteroid 11-beta dehydrogenase 1)
- IRS1 (insulin receptor substrate 1)
- SERPINE1 (serpin family E member 1)
- PPARG (peroxisome proliferator activated receptor gamma)
- TNF (tumor necrosis factor)

Score 0.1 to 0.3 (122):
- PPARGC1A (PPARG coactivator 1 alpha)
- IGF2 (insulin like growth factor 2)
- HP (haptoglobin)
- HMOX1 (heme oxygenase 1)
- TGFB1 (transforming growth factor beta 1)
- VCAM1 (vascular cell adhesion molecule 1)
- KL (klotho)
- BCL2 (BCL2 apoptosis regulator)
- CYBA (cytochrome b-245 alpha chain)
- PTGS2 (prostaglandin-endoperoxide synthase 2)
- PLA2G7 (phospholipase A2 group VII)
- FGF19 (fibroblast growth factor 19)
- BAX (BCL2 associated X, apoptosis regulator)
- EPHX2 (epoxide hydrolase 2)
- HMGCR (3-hydroxy-3-methylglutaryl-CoA reductase)
- CCL5 (C-C motif chemokine ligand 5)
- ABCA1 (ATP binding cassette subfamily A member 1)
- ACADVL (acyl-CoA dehydrogenase very long chain)
- ALDOA (aldolase, fructose-bisphosphate A)
- APOB (apolipoprotein B)
- FAS (Fas cell surface death receptor)
- ATP12A (ATPase H+/K+ transporting non-gastric alpha2 subunit)
- ATP2A2 (ATPase sarcoplasmic/endoplasmic reticulum Ca2+ transporting 2)
- CETP (cholesteryl ester transfer protein)
- G6PD (glucose-6-phosphate dehydrogenase)
- GCKR (glucokinase regulator)
- PLA2G4A (phospholipase A2 group IVA)
- REG1A (regenerating family member 1 alpha)
- PLA2G6 (phospholipase A2 group VI)
- FADD (Fas associated via death domain)
- HDAC3 (histone deacetylase 3)
- NAMPT (nicotinamide phosphoribosyltransferase)
- CHEK2 (checkpoint kinase 2)
- FTO (FTO alpha-ketoglutarate dependent dioxygenase)
- TP53INP1 (tumor protein p53 inducible nuclear protein 1)
- APOA5 (apolipoprotein A5)
- TCF7L2 (transcription factor 7 like 2)
- BUD13 (BUD13 spliceosome associated protein)
- GCK (glucokinase)
- ZPR1 (ZPR1 zinc finger)
- NR1H3 (nuclear receptor subfamily 1 group H member 3)
- FADS2 (fatty acid desaturase 2)
- MLXIPL (MLX interacting protein like)
- UGT1A1 (UDP glucuronosyltransferase family 1 member A1)
- ALDH2 (aldehyde dehydrogenase 2 family member)
- LIPC (lipase C, hepatic type)
- UGT1A10 (UDP glucuronosyltransferase family 1 member A10)
- UGT1A8 (UDP glucuronosyltransferase family 1 member A8)
- UGT1A7 (UDP glucuronosyltransferase family 1 member A7)
- UGT1A6 (UDP glucuronosyltransferase family 1 member A6)
- UGT1A5 (UDP glucuronosyltransferase family 1 member A5)
- UGT1A9 (UDP glucuronosyltransferase family 1 member A9)
- UGT1A4 (UDP glucuronosyltransferase family 1 member A4)
- UGT1A3 (UDP glucuronosyltransferase family 1 member A3)
- G6PC2 (glucose-6-phosphatase catalytic subunit 2)
- COLEC12 (collectin subfamily member 12)
- ASIC2 (acid sensing ion channel subunit 2)
- ADRB3 (adrenoceptor beta 3)
- AGTR1 (angiotensin II receptor type 1)
- AHSG (alpha 2-HS glycoprotein)
- ALB (albumin)
- APOE (apolipoprotein E)
- KLK3 (kallikrein related peptidase 3)
- BDNF (brain derived neurotrophic factor)
- TMEM258 (transmembrane protein 258)
- CAMK2B (calcium/calmodulin dependent protein kinase II beta)
- CNR1 (cannabinoid receptor 1)
- ACE (angiotensin I converting enzyme)
- DPP4 (dipeptidyl peptidase 4)
- ESR1 (estrogen receptor 1)
- ETV3 (ETS variant transcription factor 3)
- FABP4 (fatty acid binding protein 4)
- FABP2 (fatty acid binding protein 2)
- GALNT2 (polypeptide N-acetylgalactosaminyltransferase 2)
- GCG (glucagon)
- GPT (glutamic--pyruvic transaminase)
- NR3C1 (nuclear receptor subfamily 3 group C member 1)
- IGF1 (insulin like growth factor 1)
- IL1B (interleukin 1 beta)
- IL10 (interleukin 10)
- INSR (insulin receptor)
- LEPR (leptin receptor)
- FADS1 (fatty acid desaturase 1)
- LMNA (lamin A/C)
- MC4R (melanocortin 4 receptor)
- NR3C2 (nuclear receptor subfamily 3 group C member 2)
- MTHFR (methylenetetrahydrofolate reductase)
- MYL2 (myosin light chain 2)
- PPARA (peroxisome proliferator activated receptor alpha)
- RARRES2 (retinoic acid receptor responder 2)
- RBP4 (retinol binding protein 4)
- REN (renin)
- ROM1 (retinal outer segment membrane protein 1)
- TFAP2B (transcription factor AP-2 beta)
- VDR (vitamin D receptor)
- VEGFA (vascular endothelial growth factor A)
- ABCB11 (ATP binding cassette subfamily B member 11)
- ALDH1A2 (aldehyde dehydrogenase 1 family member A2)
- SELENBP1 (selenium binding protein 1)
- CLOCK (clock circadian regulator)
- TOMM40 (translocase of outer mitochondrial membrane 40)
- POU6F2 (POU class 6 homeobox 2)
- GPN1 (GPN-loop GTPase 1)
- MGLL (monoglyceride lipase)
- SIK3 (SIK family kinase 3)
- EDC4 (enhancer of mRNA decapping 4)
- FGF21 (fibroblast growth factor 21)
- RNU1-1 (RNA, U1 small nuclear 1)
- CCHCR1 (coiled-coil alpha-helical rod protein 1)
- PPP4R3B (protein phosphatase 4 regulatory subunit 3B)
- SPC25 (SPC25 component of NDC80 kinetochore complex)
- PNPLA3 (patatin like domain 3, 1-acylglycerol-3-phosphate O-acyltransferase)
- SPATA31H1 (SPATA31 subfamily H member 1)
- ZNF512 (zinc finger protein 512)
- FRMD6 (FERM domain containing 6)
- CBLN2 (cerebellin 2 precursor)
- ZNF98 (zinc finger protein 98)
- CCDC63 (coiled-coil domain containing 63)
- HECTD4 (HECT domain E3 ubiquitin protein ligase 4)
- MROH2A (maestro heat like repeat family member 2A)
- LINC01679 (long independently transcribed non-coding RNA 1679)
- LINC02702 (long independently transcribed non-coding RNA 2702)

Score below 0.1, mostly text-mined (972):
BCHE, GNB3, MTTP, ENPP1, SCD, UCP1, CFTR, CST3, GH1, LDLR, PLG, UCP2, DBP, ICAM1, IL17A, LTA, NPY, TNFRSF11B, PRKAA2, PRL, PTH, TLR4, IRS2, ANGPTL4, ANGPTL8,
NLRP3, ADRB2, CAT, CTBP1, DECR1, ESR2, GLP1R, HNF4A, IL1A, MPO, NUCB2, SERPINF1, PIK3CA, PIK3CB, PIK3CD, PIK3CG, POMC, PPARD, PRKAA1, PRKAB1, PTPN1, SELENOP, LIPG, SIRT3, PNPLA2,
PCSK9, AR, BGLAP, CAV1, CD5L, CD69, DNMT1, FAT1, GRN, IFNG, IL6R, LPA, NFE2L2, SELE, SREBF1, USF1, CAPN10, ADIPOR1, ADIPOR2, EHMT1, COPD, ENHO, ZGLP1, AKT1, AKT2,
BMAL1, ATM, AVP, C3, CDH13, CPT1A, GABPA, GOT2, IGFBP3, MMP2, MMP9, PKD1, PLIN1, PTEN, SLC2A4, STAT3, TLR2, VWF, APLN, SOCS3, H6PD, GHRL, HAMP, ZBTB7C, MIR21,
AGA, AHR, ANGPT2, APOA4, APOC1, APRT, AZGP1, CD14, CD40, CHGA, COMT, CP, CYP11B2, NQO1, FOXO1, FLNA, MTOR, GC, GGT1, GIP, FFAR1, GYS1, HFE, HSPA5, IGFBP1,
IGFBP2, IL1RN, CXCL8, KCNQ1, KRT16, LIPE, LRP6, MET, MFAP1, MTNR1B, OLR1, PCSK1, PTX3, RENBP, BRD2, SELP, SGK1, SLC5A2, TNFRSF1B, TPO, XDH, CNBP, TFEB, MKKS, BRAP,
PER2, DYRK1B, SLC33A1, ABCG2, ABCG1, IL37, HPGDS, NOX4, INSIG2, TM6SF2, CHDH, STEAP4, C1QTNF5, SLC22A12, SLCO6A1, KLF14, FFAR4, GSTK1, LINC01194, GGTLC5P, GGTLC3, GGT2P, GGTLC4P, PGR-AS1, ACACB,
ACHE, ACR, ADA, AGER, AMH, ANGPT1, ANPEP, ARSA, ATF3, CCND1, BCL2A1, BTF3P11, VPS51, CALR, CASP3, CD40LG, CD59, CEBPA, CIDEA, ABCC2, COL11A2, CPT2, CRY1, CRY2, CTSS,
CYP3A4, CYP17A1, CYP19A1, DIO2, DUSP9, EDN1, F2RL1, FABP1, FBN1, FBN2, FSHMD1A, GHSR, GNA12, GOT1, GSK3B, GSR, HGF, HLA-DRB1, HMGB1, NR4A1, HTR2A, IGF1R, IGF2R, IL15, IRF1,
KCNJ11, LCAT, LECT2, LGALS2, LGALS3, LIPA, LRP1, LRP2, MC3R, MIF, MMP1, MT1B, MYD88, NGF, NOS2, NPPA, OGG1, CNTN3, PECAM1, SERPINA1, PLAG1, PLCG1, PLTP, MAPK8, PROS1,
RXRA, SAT1, SFRP5, SOD2, HNF1A, TLR5, TM7SF2, TNFRSF1A, TPD52, UCP3, BEST1, ZFP36, GHS, FGF23, DHX16, CYP4F2, TNFSF14, HSPB3, PPIG, NPEPPS, RNF10, IGF2BP2, CXCR6, ADAM28, UTS2,
BTN2A1, ATF6, SCAP, LPIN1, SPAG8, SLC17A5, INTU, ANGPTL3, SLC27A6, SCG3, CTNNA3, TRPM5, PSAT1, IL22, GAL, IL23A, WWOX, ARL15, CDKAL1, APOM, SLC2A9, CA10, KIDINS220, ZNF410, ACE2,
UBL5, TNMD, NOD2, ABCG8, MTMR9, MFRP, ANGPTL6, OSBPL10, RBM45, GNPDA2, PPARGC1B, NRG4, ERFE, GPBAR1, KSR2, CTBP1-AS, QRFP, MIR122, MIR126, MIR144, MIR145, MIR146A, MIR155, TRIM72, MIR375,
MIR876, C20orf181, ACACA, ACOX1, ACP1, ACTB, ACTN3, ADCY5, ADM, PARP1, ADRA1A, ADRA2A, ADRA2B, GRK2, TLE5, AFM, AFP, AGRP, AGTR2, APLNR, ALAS2, AKR1B1, ALOX5, ALOX5AP, AMPD1,
ANK2, APOA2, APOBEC1, APOC4, APOH, APP, AQP7, ARR3, ARSB, STS, ATF4, BDKRB2, CFB, BMI1, BRCA1, BRAF, BSG, BTK, CAPN5, CAD, CALCR, CANX, CASP1, CASR, SERPINA6,
CCND2, CD34, SCARB1, CD38, ENTPD1, CD68, CDC42, CDH18, CEBPD, CES1, CFL1, CTSC, CGA, CHI3L1, CLU, CLN3, CCR4, CCR5, CMKLR1, COL5A2, COX4I1, COX8A, CPOX, CPT1B, CRAT,
CRH, MAPK14, CSF2, CSF3, CTF1, CTLA4, CTNNB1, CX3CR1, CXADR, CYBB, CYP2C19, CYP3A5, CYP21A2, CYP24A1, DAG1, DDIT3, DDX5, DHODH, DMD, DRD1, DRD2, HBEGF, EGFR, ELK3, ENO2,
EPHB1, STX2, EPO, ERBB4, ERN1, F2, F2R, F5, F9, FAAH, FABP3, ACSL1, ACSL4, FGR, FKBP4, FKBP5, FOXC2, FLT1, FOLH1, FOLR1, FOSL2, GAS6, GBA1, GCGR, GCNT2,
GDF2, GFAP, GIPR, GJA8, GNAS, GPI, UTS2R, GPER1, GPX1, GPX3, GSS, GSTM1, GSTT1, GUCA2A, HADH, HBA1, HCRT, HHEX, FOXA2, HOXA5, HSD11B2, HSPA4, HSPB1, HSPB2, HSP90AA1,
HSPD1, HSPG2, IAPP, IDE, IFNA1, IFNA13, IGFBP5, IGFBP6, CCN1, IL4, IL6ST, IL7, IL13, INSIG1, PDX1, ITGAX, ITGB4, JAK2, JAK3, JUN, KCNB1, KCNJ5, KCNJ13, KLKB1, KNG1,
KRT18, LCN2, LCT, LIMK2, LOXL2, LRP5, LRPAP1, LTA4H, LTC4S, LUM, LYZ, NBR1, MARCKS, SMAD2, SMAD3, SMAD4, SMAD7, MAP6, MARK1, MAX, MCL1, ADAM11, MEFV, KITLG, CIITA,
MLH1, KMT2A, MME, MMP8, MRC1, MSH2, MT-ATP6, MT-CO2, MT-CYB, MTM1, MTRR, TRIM37, MUSK, MYO10, NARS1, NDUFS3, NFATC3, GNE, NPC1, NPY1R, NPY5R, ROR1, DDR2, OSBP, OSM,
P2RX4, P2RX7, P2RY1, SERPINB2, PRKN, PAX6, PC, PCK1, PCK2, PCYT1A, PDE3B, PDE4A, PDGFRB, PDHA1, PDK4, PDZK1, PGR, ABCB1, PHF2, PIK3R1, PIK3R2, PITX3, PKM, PLA2G2A, PLCB4,
PLD2, SERPINF2, POLR2D, PPIB, PPID, PPP1CA, PRKAR1A, PRKCA, MAPK3, MAPK11, MAP2K2, PROX1, PYY, TAS2R38, PTCH1, PTGDS, PTPN2, PTPRN2, RAC1, RAC2, MOK, RAG1, RAPSN, RDH5, RELA,
RET, RFC2, RGS2, RNASE1, RNASEL, RNU1-4, RORA, RORB, RREB1, RYR2, SAA1, ACSM3, SALL1, TSPAN31, SCNN1A, CCL4, CCL11, CCL22, CXCL5, SELPLG, SFRP1, ST3GAL4, SLC2A1, SLC2A2, SLC2A5,
SLC3A1, SLC5A1, SLC6A2, SLC6A4, SLC6A8, SLC16A1, SLCO1A2, SNAI1, SNAP25, SNRNP70, SOD1, SPG7, SPINK1, SPP1, SPTBN1, SRD5A2, SREBF2, SSB, SSRP1, SST, ST2, SULT1E1, STIM1, STK11, ABCC8,
SYP, SYT1, TAC1, CNTN2, TBL1X, TBX5, HNF1B, TFAM, TFE3, TFR2, TGFB2, TGFB3, TGFBR1, TGFBR2, TH, THAS, THBS1, THRSP, TIMP1, TIMP2, TPM1, HSP90B1, TRPC1, TRPC6, TUB,
TTR, TXN, UBE2E2, SLC35A2, UGT1A, UMOD, NR1H2, VEGFB, VIP, VIPR2, VTN, WIPF1, WFS1, XBP1, XRCC4, ZBTB16, CXCR4, CCDC6, FOSL1, HBHR, SLC14A2, CLPP, GDF5, NRIP1, TAM,
BCAR3, NR0B2, CUL4B, PIK3R3, CST7, APOL1, BHLHE40, KLF7, AKR1C3, SLC4A4, ADAM19, TNFSF12, RIPK2, TNFRSF11A, CREG1, NRP1, CFLAR, KAT2B, ARHGEF7, SQSTM1, ARTN, AIP, CLDN10, CBFA2T2, XPR1,
IL32, MSC, BCL7B, CD163, COX5A, GRAP2, ITM2B, GSTO1, EIF2AK3, ROCK2, GDF15, RAB3D, CCL4L2, PDIA4, CLCA2, SDC3, RAPGEF5, KEAP1, CUL7, MED13, NR1H4, NR1D2, CHAF1A, ABCB6, ARPC3,
PPIF, PREB, TOB1, ATP6AP2, TRIM13, KLRG1, TRIB1, FSTL3, NOD1, IFI30, FST, NCOA2, ATG7, PRDX4, CCT4, PDLIM5, TXNIP, CTCF, OGA, RAI1, CYP46A1, GADD45G, SLC27A5, SLC27A4, WDHD1,
IRAK3, SIRT2, FAIM2, MYO16, TTLL5, TBC1D9, PLCB1, CLEC16A, NEDD4L, ARHGEF12, PPP1R13B, TNS2, MKRN1, SH3BP4, CADM1, GCA, PRDX5, POC1A, SH2B1, PTCD1, FBXO8, HSPB8, ACAD8, NAAA, GLS2,
LSM3, SPINK4, STK39, MCAT, SGSM3, DBNL, PYCARD, MYLIP, NME7, PIK3R4, DELEC1, ARHGEF3, TAS2R13, F11R, SOST, GLRX2, PRLH, SIDT2, HSPA14, NUSAP1, MZB1, SLC25A37, SPTBN5, SCLY, SIRT7,
HDAC7, GDE1, TMBIM4, ARID4B, BCL11A, IL17D, HDL3, FAM3B, NANS, RIN2, PPP1R12C, AHI1, DYM, RETSAT, MARCHF1, SLC6A15, MEG3, CAMK2N1, PARL, SLC30A10, STAP2, ENAH, METTL2B, SELENOS, LANCL2,
MYDGF, SUCNR1, UGGT1, NMUR2, MEPE, CHPT1, JPH3, ABHD6, WDR48, KLHL1, MARK4, CXCL16, PROK2, UBE2O, CIDEC, STRA6, ABCG5, FBRS, GORASP1, ARV1, IL25, WNK1, TRPM8, MBOAT7, IRX3,
MUL1, MCPH1, NLRX1, TBL1XR1, HDAC11, PTGES2, FLAD1, SP6, LPAL2, SPX, APOL6, LNPK, SESN2, SPNS1, ZBED3, SYVN1, TSLP, GALP, TBL1Y, SLC39A13, NLRP12, CAVIN3, OSBPL11, ACSM1, CYP2R1,
TPH2, ACSM2A, TMEM18, ACVR1C, RALYL, FUNDC1, GPR119, FGFBP3, CDAN1, SIK1, CBLL2, SLC30A8, ADAMTS18, CRTC2, SPRED2, CENPX, GPRC6A, IL27, FNDC5, CADM2, BRINP3, SLC35D3, GNAT3, IRF2BP2, KCP,
SLC27A1, CHKB-CPT1B, SERPINA13P, CCL4L1, CIMT, MIRLET7B, MIRLET7E, MIR130A, MIR132, MIR140, MIR143, MIR152, MIR15A, MIR17, MIR195, MIR197, MIR200B, MIR200C, MIR219A1, MIR221, MIR27A, MIR27B, MIR32, MIR320A, MIR33A,
TNFSF12-TNFSF13, MIR196B, MIR424, BDNF-AS, MIR494, MIR181D, MIR509-1, CXADRP1, CCR2, PLIN4, MIR758, SYCE1L, TRAP, MIR1207, OCLN, CASP12, COMETT, C5orf67, LOC102723407, RN7SL263P, MTCO2P12, LINC02605

UMLS: C0524620
